Organism: Homo sapiens
Source: UniBind robust binding sites (part 4 of 4)
Method: ChIP-seq peaks with a well-placed motif match, within 1000 bases of a transcription start site; from most of the collection's experiments

Genes with a site, most supported first, continued:
FUZ, ZNF473CR, ZNF473-AS1, NR1H2, GARIN5A, EMC10, ENSG00000267990, LOC100133225, LIM2, ENSG00000269181, ZNF175, ENSG00000289967, RPL9P33, ZNF614, PPP2R1A, ZNF83, LOC122539214, ZNF320, ZNF888, ENSG00000269646, MIR519C, MYADM, ENSG00000228323, RPS9, AC245052.1,
GP6, PPP6R1, HSPBP1, KMT5C, AC020922.4, RPL28, ISOC2, C19orf85, ZNF579, ZNF865, U2AF2, ZNF444, ENSG00000266907, AC006116.4, SLC25A36P1, ZNF667-AS1, ZNF667, ZIM2, ZNF547, TRAPPC2B, ENSG00000268133, ZNF17, AC003682.1, ZNF552, ENSG00000268750,
ZNF587B, ZNF8-ERVK3-1, ZNF8-DT, ZNF8, A1BG-AS1, ZNF837, ZNF446, AC012313.7, SLC27A5, AC105393.2, AC092159.3, AC105450.1, MYT1L, AC010729.2, LOC112268411, LINC01247, RSAD2, ENSG00000244310, AC093904.1, CPSF3, AC082651.4, LOC124906144, ODC1, SNORA80B, NOL10,
RN7SL832P, MIR3681HG, ENSG00000290030, NBAS, RN7SKP168, VSNL1, ENSG00000235911, LAPTM4A, ENSG00000223734, RPS25P3, DNAJC27, DNAJC27-AS1, ENSG00000224220, DTNB, HADHA, HADHB, AGBL5, AGBL5-AS1, KHK, GTF3C2, GTF3C2-AS2, GCKR, CCDC121, GPN1, BABAM2,
RBKS, AC074011.1, TRMT61B, AC109642.1, LCLAT1, DPY30, ENSG00000288937, NLRC4, BIRC6, MIR4430, RASGRP3, ENSG00000119812, ENSG00000288535, RACK1P2, VIT, RNU6-1116P, ENSG00000289545, HNRNPLL, SRSF7, GEMIN6, DHX57, MORN2, COX7A2L, THADA, SLC3A1,
ENSG00000276229, ENSG00000277809, ENSG00000239332, AC073283.1, MSH6, LOC100506235, LOC105374593, PPP1R21, ENSG00000272663, AC009975.2, CHAC2, ENSG00000237887, EML6, CCDC88A, CFAP36, PNPT1, SANBR, RPS29P10, FAM161A, ENSG00000289247, MDH1, WDPCP, UGP2, ENSG00000289943, AC012368.2,
LGALSL, ENSG00000223935, AC007880.1, LINC02576, CEP68, LINC02245, RAB1A, LOC105374780, LINC01829, CNRIP1, ARHGAP25, LINC01888, NFU1, ENSG00000289250, ANXA4, SMANTIS, SNRNP27, MXD1, PCYOX1, TIMCC, AC022201.2, ATP6V1B1-AS1, ENSG00000226186, MCEE, MPHOSPH10,
ZNF638, ENSG00000289327, SPR, CCT7, RPSAP28, STAMBP, DGUOK, AC073046.1, TET3, C2orf81, AC005041.4, LBX2, LBX2-AS1, PCGF1, ENSG00000108442, ENSG00000230477, MRPL19, ENSG00000289076, ENSG00000213400, RETSAT, ELMOD3, SH2D6, MAT2A, PARTICL, RNF181,
ENSG00000288858, USP39, C2orf68, ENSG00000232504, KDM3A, RPIA, IGKV4-1, IGKV1D-43, ENSG00000287362, MRPS5, ZNF514, STARD7, CNNM3, ENSG00000289135, RNU4-84P, PDCL3, RNF149, MIR5696, IL1R1, IL18RAP, SLC67A2, TMEM182, LOC124900520, FHL2, AC018802.2,
CCDC138, ENSG00000236307, ENSG00000278962, CHCHD5, IL1RN, ENSG00000231292, DBI, C2orf76, PTPN4, RALB, LOC124907880, NIFK-AS1, GYPC, ENSG00000235128, AC012508.1, AC012508.2, PROC, IWS1, SMPD4BP, MZT2A, ENSG00000227745, ENSG00000228098, CCNT2, ENSG00000224043, R3HDM1,
ZRANB3, MCM6, DARS1, DARS1-AS1, ENSG00000279166, ZEB2-AS1, ENSG00000275372, ENSG00000286335, LOC105373682, AC023469.2, TNFAIP6, STAM2, AC079790.2, GALNT5, CYTIP, PKP4, CCDC148, AC005042.2, MARCHF7, RBMS1, ENSG00000230918, LOC101929532, FAP, GCA, GRB14,
ENSG00000254552, ABCB11, BBS5, ENSG00000251569, FASTKD1, METTL5, AC010092.1, DCAF17, METTL8, HAT1, METAP1D, RAPGEF4, CIRSR, SCRN3, CHRNA1, CHN1, ATF2, MIR933, AC096649.1, RPSAP25, AC092162.2, ENSG00000226273, HNRNPA3, AC079305.3, MIR4444-1,
MIR6512, IFT70B, CHROMR, ZNF385B, ENSG00000202216, LOC124900526, ENSG00000234663, MIR4437, ENSG00000289389, CERKL, DNAJC10, NCKAP1, NUP35, MIR548AE1, ENSG00000224323, ENSG00000227227, COL5A2, WDR75, ENSG00000288866, ASNSD1, ASDURF, ENSG00000286165, OSGEPL1, OSGEPL1-AS1, PMS1,
HIBCH, NAB1, STAT1, ENSG00000230611, AC010983.1, LINC01827, STK17B, GTF3C3, SF3B1, MOB4, LOC100419513, TYW5, MAIP1, RNU1-133P, BZW1, BZW1-AS1, BICD1P1, SCYL2P1, STRADB, TRAK2, MPP4, CDK15, ENSG00000289026, NOP58, PPIAP68,
ENSG00000227946, CMKLR2, AC083900.1, RNU6-360P, CRYGA, IDH1-AS1, MAP2, ERBB4, IKZF2, AC079610.1, VWC2L, AC068051.1, ENSG00000230695, AC012462.2, MARCHF4, AC098820.3, RPL37A, RPL37A-DT, LINC01280, MIR6809, GPBAR1, AAMP, PNKD, TMBIM1, BCS1L,
ZNF142, SLC23A3, ENSG00000280537, CNPPD1, RETREG2, ANKZF1, ATG9A, PTPRN, SPEG, FARSB, ENSG00000224121, ENSG00000234193, SCG2, MRPL44, MIR4439, DAW1, ENSG00000183514, TRIP12, FBXO36, SP140, SP110, RNU6-268P, ENSG00000289018, PDE6D, DIS3L2,
EIF4E2, TIGD1, MIR5001, RNU6-107P, ATG16L1, DGKD, AC097713.3, LOC101927896, RAMP1, ESPNL, AC145625.2, CAPN10, CAPN10-DT, GPR35, SEPTIN2, LOC124905349, C20orf96, RBCK1, CSNK2A1, FAM110A, RSPO4, PSMF1, AL110114.1, FKBP1A, ENSG00000274322,
MIR6869, ENSG00000236550, SIRPB3P, CKAP2LP1, ZNF343, ENSG00000256566, IDH3B, ENSG00000228293, ENSG00000241690, C20orf141, LZTS3, ENSG00000289183, CDC25B, MIR103A2, AL031670.1, AL356414.1, PRNT, ENSG00000252096, SNAP25-AS1, ANKEF1, LOC128706665, MKKS, SLX4IP, ENSG00000230990, LINC00687,
SPTLC3, RPS3P1, AL049794.2, BANF2, SNORD17, KAT14, PET117, ZNF133, DZANK1, POLR3F, DTD1, LINC00652, LCDR, CFAP61, CRNKL1, RPL17P1, AL157413.1, ENSG00000236542, AL078587.2, FRG1CP, ENSG00000291100, DEFB124, HM13, MCTS2, HM13-IT1,
ABALON, RNU1-94P, PDRG1, XKR7, KIF3B, ENSG00000287850, ASXL1, ACTL10, AL031668.1, EIF2S2, ASIP, AHCY, ITCH, ENSG00000289720, PIGU, MYH7B, PROCR, CEP250, CPNE1, RBM12, RAB5IF, SLA2, MROH8, RPN2, AL034422.1,
ENSG00000235044, TTI1, RPRD1B, SNORA60, SNORA71E, SACK1D, TOP1, LOC101927159, GTSF1L, TOX2, AL118522.1, ENSG00000283142, LOC101929863, WFDC13, CTSA, NEURL2, SLC12A5, SLC12A5-AS1, EYA2, LOC101927377, ENSG00000289329, RNU6-563P, ENSG00000287335, RNF114, PTPN1,
RN7SL672P, DPM1, MOCS3, TSHZ2, PFDN4, RTF2, GNAS-AS1, ENSG00000274491, ENSG00000275069, AL389889.1, MIR548AG2, LSM14B, ENSG00000289236, LAMA5-AS1, CABLES2, LOC105376995, SLCO4A1, AL357033.1, OGFR, OGFR-AS1, DIDO1, LOC105372725, FNDC11, ARFRP1, ZGPAT,
ENSG00000273154, ZBTB46, TPD52L2, ENSG00000268858, ENSG00000290226, UCKL1, SAMD10, C20orf204, ENSG00000273872, RBM11, ASMER1, LINC01549, AF241725.1, LINC00158, MRPL39, APP, AP001596.2, ENSG00000231236, LTN1, AF124730.1, ENSG00000236056, SOD1, ENSG00000234509, CFAP298, CFAP298-TCP10L,
IFNGR2, ENSG00000289939, TMEM50B, ENSG00000237945, LOC124905013, ENSG00000234703, CBR1, ENSG00000289001, ENSG00000230212, CLDN14-AS1, DSCR9, AP001432.1, DYRK1A, ETS2, ENSG00000184012, C2CD2, UBASH3A, AP001625.2, WDR4, PKNOX1, HSF2BP, RRP1B, ENSG00000226543, KRTAP12-1, KRTAP12-5P,
UBE2G2, ENSG00000236519, AP001476.1, AP001476.3, AP001476.2, S100B, PRMT2, ENSG00000253691, HDHD5, HDHD5-AS1, ADA2, BCL2L13, ATP6V1E1, MIR648, TUBA8, AC004471.1, CLTCL1, HIRA, MRPL40, UFD1-AS1, C22orf39, AC000067.1, SEPTIN5, SEPT5-GP1BB, TBX1,
RPL8P5, DGCR8, MIR3618, MIR1306, KLHL22, LZTR1, AC002470.1, P2RX6, ENSG00000284130, BCRP2, SDF2L1, AP000553.3, LOC107985532, MIR301B, MIR130B, ENSG00000284630, AP000553.9, PPM1F, ENSG00000224086, TOP3B, IGLVI-70, IGLV4-69, ENSG00000253874, ENSG00000233720, ENSG00000227710,
IGLV11-55, IGLV5-48, IGLV1-47, IGLV7-46, IGLV5-45, IGLV5-37, ENSG00000226595, PRAME, PRAME-AS, IGLV3-32, IGLV3-27, IGLV3-25, IGLV3-19, ENSG00000278667, ENSG00000274381, IGLV3-10, IGLV3-9, IGLV3-6, ENSG00000226420, IGLV4-3, ENSG00000211674, RSPH14, ENSG00000215478, SNRPD3, GUCD1,
GGT1, LRRC75B, GRK3, GRK3-AS1, HPS4, ENSG00000231369, ENSG00000289489, PITPNB, TTC28-AS1, MIR3199-1, ENSG00000277460, MIR3199-2, HSCB, ZNRF3-AS1, LOC102723305, HORMAD2, HORMAD2-AS1, RPL36P17, LOC105372988, ENSG00000279699, TBC1D10A, RNU6-564P, AC004832.4, AC004832.5, SEC14L4,
SLC35E4, AC004542.1, LIMK2, PIK3IP1, ENSG00000228839, DRG1, LOC339666, IGLCOR22-2, TOM1, AL008635.1, TRMT112P8, APOL6, Z82217.1, Z82215.1, MYH9-DT, EIF3D, ENSG00000235237, RN7SL385P, TRIOBP, ANKRD54, MIR658, MICALL1, POLR2F, C22orf23, Z98749.1,
DDX17, ENSG00000288106, ENSG00000229999, ENSG00000235513, RANGAP1, TOB2, ENSG00000289841, ACO2, PHF5A, DESI1, XRCC6, CCDC134, CENPM, RRP7BP, A4GALT, TTLL12, EFCAB6, EFCAB6-DT, PARVB, SHISAL1, MIR1249, KIAA0930, PPARA, LOC124905150, BRD1,
MOV10L1, TRABD, AL022328.3, CR559946.1, AC087427.1, TRNT1, SETMAR, ENSG00000144455, LOC124906209, ENSG00000224082, ARL8B, AC077690.1, AC034187.1, OXTR, THUMPD3-AS1, SETD5, MTMR14, IL17RE, CRELD1, FANCD2, ENSG00000291078, BRK1, TATDN2, ENSG00000289763, ENSG00000224771,
HRH1, CSTBP1, VGLL4, FANCD2P2, RAF1, ENSG00000290072, NUP210, FBLN2, NR2C2, RNU6-454P, COLQ, LOC105376975, ENSG00000228956, ZNF385D-AS2, RNU6-788P, RPL15, RNU6-342P, AZI2, ZCWPW2, ENSG00000283563, RBMS3-AS2, STT3B, ENSG00000288926, CMTM7, DYNC1LI1,
ENSG00000223899, CRTAP, AC007483.1, ENSG00000290046, ENSG00000230409, VILL, OXSR1, DDTP1, SCN10A, CENPPP1, AC099332.1, EIF1B, ENTPD3-AS1, ENSG00000223797, RPL14, AC009743.1, CTNNB1, ULK4, RPL7AP83, TCAIM, AC104187.1, ENSG00000214825, ZNF35, ZNF501, TMEM42,
MIR564, SACM1L, ENSG00000230530, LZTFL1, ENSG00000288724, LRRC2-AS1, ENSG00000288718, FAM240A, ALS2CL, ELP6, MAP4, UQCRC1, SLC26A6, CELSR3, ENSG00000228350, IP6K2, WDR6, ENSG00000290315, USP4, IP6K1, INKA1, IFRD2, HYAL3, NAA80, TUSC2,
RASSF1, RASSF1-AS1, TMEM115, LOC101928965, AC096920.1, MAPKAPK3, RAD54L2, TLR9, PHF7, NEK4, CABYRP1, IL17RD, APPL1, HESX1, SLMAP, DNASE1L3, RPP14, HTD2, PDHB, FEZF2, SYNPR-AS1, PSMD6-AS1, LOC105377146, FOXP1-AS1, CCDC137P1,
LINC00870, LINC00877, PDZRN3, ENSG00000278934, RN7SKP61, ROBO1, CADM2, CHMP2B, PSMC1P6, AC109129.1, LINC00973, COL8A1, TOMM70, LNP1, TMEM45A, RPL24, ENSG00000244119, NFKBIZ, RDUR, ALCAM, CBLB, ENSG00000288848, AC079382.2, LINC01215, DZIP3,
ENSG00000242242, ENSG00000244720, PLCXD2, ENSG00000240766, GCSAM, TBILA, SLC9C1, SLC35A5, ATG3, LINC02042, GTPBP8, AC074044.1, NAA50, AC093010.2, TIGIT, AC026341.1, AC092468.1, ENSG00000242816, B4GALT4, POGLUT1, COX17, GSK3B, NDUFB4, STXBP5L, CD86,
WDR5B, WDR5B-DT, KPNA1, LOC107984000, PARP14, SEC22A, AC112503.2, CCDC14, ENSG00000244286, ENSG00000229048, ALDH1L1-AS2, LOC105374088, ENSG00000240562, MGLL, SEC61A1, AC112484.3, ENSG00000290242, CNBP, LOC105374101, MIR6826, AC137695.3, TMCC1, AC130888.1, ATP2C1, CPNE4,
ENSG00000240006, ANAPC13, CEP63, MSL2, NCK1, NCK1-DT, CEP70, SLC25A36, AC117383.1, RASA2, LRRC78P, XRN1, U2SURP, U2SURP-AS1, SLC9A9, PLSCR5, ENSG00000241202, GYG1, HPS3, AC108751.4, COMMD2, SELENOT, ENSG00000244668, AC026347.1, RAP2B,
ENSG00000290079, ARHGEF26, ARHGEF26-AS1, LINC00886, LEKR1, ENSG00000239706, LINC00881, ENSG00000289409, AC092944.1, PTX3, LOC100287290, MFSD1, AC080013.5, IL12A, MTND4LP10, ENSG00000242178, ENSG00000244321, LINC01327, HMGN2P26, GOLIM4, TERC, Telomerase-vert, ENSG00000244039, RNU4-38P, AC073288.1,
SKIL, TNIK, ENSG00000279673, TNFSF10, ENSG00000224611, NAP1L5P1, NCEH1, AC108667.2, NLGN1-AS1, EI24P1, EI24P6, RNU6-681P, LINC00501, PIK3CA, PIK3CA-DT, ACTL6A, NDUFB5, MRPL47, ENSG00000288698, LOC124906348, USP13, FXR1, DNAJC19, AC084211.1, MCCC1,
ENSG00000233885, EIF2B5, ENSG00000272721, MIR1224, PSMD2, EIF4G1, FAM131A, TMEM41A, TMEM41A-DT, SENP2, NMRAL2P, DNAJB11, TBCCD1, KNG1, GPS2P2, RFC4, AC112907.1, RPL39L, ENSG00000224187, LPP, LPP-AS2, FLJ42393, P3H2, P3H2-AS1, CCDC50,
UTS2B, RNU1-20P, AC024559.1, LINC02028, ENSG00000214145, ATP13A3, LSG1, XXYLT1-AS2, RN7SL36P, XXYLT1, ENSG00000224769, TNK2, ENSG00000224614, TFRC, DYNLT2B, TM4SF19-AS1, ENSG00000272741, TM4SF19, ENSG00000273331, UBXN7, FBXO45, WDR53, ENSG00000232065, PAK2, NCBP2,
NCBP2AS2, DLG1, DLG1-AS1, AC128709.1, RPL36P7, FYTTD1, RNU6-821P, ZNF141, ENSG00000248564, ENSG00000251535, AC079140.6, TMEM271, NEUID, PDE6B, AC139887.5, TMEM175, GAK, CTBP1-AS, MAEA, MXD4, AL121750.1, ENSG00000249673, NOP14, GRK4, HGFAC,
ENPP7P9, TMEM128, ENSG00000289032, AC105415.1, MRFAP1L2, LINC02482, MRFAP1L1, TBC1D14, AC097382.3, AFAP1, WDR1, LOC100129344, ENSG00000287778, CPEB2, CD38, PROM1, QDPR, MED28, MED28-DT, NCAPG, DCAF16, SLIT2, KCNIP4, ENSG00000248343, MIR573,
ZCCHC4, AC092436.3, AC133961.1, SMIM20, RBPJ, RN7SL101P, AC068944.1, ENSG00000288940, ENSG00000251182, ENSG00000286212, ENSG00000251588, ENSG00000261761, TMEM156, AC079921.2, RNU6-887P, LIAS, RPL9, AC095057.4, LINC02265, RNA5SP160, UCHL1, UCHL1-DT, LIMCH1, SLC30A9, RN7SKP82,
AC097451.1, LOC124900848, GUF1, AC096586.1, GNPDA2, LOC124900886, OCIAD1, DCUN1D4, SNORA26, DANCR, LOC107986281, MIR4449, SCFD2, LNX1, LNX1-AS2, AC110792.3, CHIC2, ENSG00000287534, CLOCK, RNU6-652P, CEP135, EXOC1-AS1, CRACD, AASDH, ENSG00000269921,
ENSG00000283156, ENSG00000290817, SRP72, ENSG00000289393, AC019133.1, CENPC, ENSG00000250642, UGT2A3, ENAM, RNU6-784P, AC009570.1, DCK, COX18, LINC02499, RASSF6, PPBPP2, CXCL10, NUP54, ENSG00000286074, ENSG00000242727, CCNI, ENSG00000289496, ENSG00000289379, GK2, FGF5,
PRKG2-AS1, RASGEF1B, COQ2, C4orf36, NUDT9, PKD2, AC131944.1, ABCG2, ENSG00000248019, MMRN1, STPG2, ENSG00000289532, AC019131.2, MTTP, TRMT10A, DAPP1, ENSG00000251572, ENSG00000251288, UBE2D3, CISD2, RNU6-553P, PPA2, GSTCD, INTS12, TBCK,
AIMP1, DKK2, PAPSS1, GAR1, GAR1-DT, LOC105377366, ALPK1, UGT8, LINC02263, GTF2IP12, ENSG00000291203, LOC124900187, MAD2L1, ENSG00000250938, EXOSC9, BBS7, BBS7-DT, FAT4, LINC02615, LOC101927259, ENSG00000248715, AC110751.1, AC107463.1, PCDH18, MGST2,
ENSG00000196951, ELMOD2, NOAZFP, INPP4B, GAB1, RN7SKP235, ANAPC10, ABCE1, ENSG00000285713, OTUD4, C4orf51, ENSG00000279845, AC097372.1, MIR4799, NR3C2, RPS3A, MIR4453HG, MIR4453, TMEM154, ENSG00000248571, AC093599.1, ENSG00000250771, ASIC5, PDGFC, RPL6P11,
RXFP1, ETFDH, C4orf46, MIR3688-1, MIR3688-2, NAF1, TKTL2, TMA16, APELA, DDX60, ENSG00000249623, RPL9P16, ENSG00000289249, ENSG00000251061, AC093849.3, LOC105377543, AC012055.1, MARK2P4, WDR17, SPATA4, ASB5, NEIL3, AGA, TENM3, CDKN2AIP,
CENPU, MIR3945HG, ENSG00000249520, SORBS2, FRG1, FRG1-DT, ENSG00000248925, PDCD6, PDCD6-AHRR, AC122719.3, LINC02982, ENSG00000288549, LINC02102, RNU1-76P, AC116361.1, AC026787.1, LINC02112, CCT5, ATPSCKMT, ENSG00000271980, LINC01513, DNAH5, LOC107986376, ZNF622, ENSG00000289112,
RNA5SP180, AC026785.3, LINC02217, CDH18, ENSG00000214132, CDH18-AS1, LOC100533677, ENSG00000250984, AC026433.1, AC113386.1, AC008766.1, LOC124900637, ADAMTS12, PRLR, SKP2, LMBRD2, EGFLAM-AS4, ENSG00000248577, C9, DAB2, ENSG00000289699, PRKAA1, ENSG00000288911, C6, RIMOC1,
AC008875.3, ENSG00000177738, NIM1K, HMGCS1, ENSG00000188850, C5orf34, AC114956.1, MRPS30, MRPS30-DT, AC022433.1, ARL15, ENSG00000288957, ENSG00000280159, AC034238.2, GPX8, ENSG00000279883, IL31RA, AC008914.1, ANKRD55-AS1, RNA5SP184, ENSG00000237705, AC008786.1, ENSG00000248288, ENSG00000251391, CD180,
ENSG00000253801, CENPH, ENSG00000280187, CDK7, NDUFB9P1, MIR4803, RN7SL153P, AC093278.2, ENSG00000249085, LOC105379030, LINC02230, FOXD1, BTF3, ENSG00000272525, NSA2, GFM2, IQGAP2, IQGAP2-AS1, F2RL2, S100Z, SCAMP1, SCAMP1-AS1, ARSB, FAM151B, FAM151B-DT,
AC026726.1, XRCC4, TMEM167A, RNU4-11P, COX7C, CCNH, ENSG00000285190, MEF2C, CETN3, CETN3-AS1, LYSMD3, ADGRV1, NR2F1, NR2F1-AS1, RFESD, ELL2, AC104123.1, ERAP1, LNPEP, ENSG00000251513, AC008883.2, FAM174A, FAM174A-DT, ENSG00000249017, PAM,
MACIR, PDZPH1P, LINC02115, RNU1-140P, SLC25A46, ENSG00000224032, AC010261.1, SRP19, DCP2, LOC105379130, FEM1C, SEMA6A, SEMA6A-AS1, DMXL1, ENSG00000249494, HSD17B4, PRR16, ZNF474, ENSG00000247311, SNCAIP-AS3, ENSG00000250862, AC025465.3, LINC02240, ENSG00000248752, PHAX,
ENSG00000290020, RAPGEF6, ACSL6, MIR3936, IL4, HSPA4, AC113410.4, SKP1, CDKL3, SEC24A, DDX46, LOC107986453, SLC25A48, SPOCK1, FAM13B, ENSG00000246323, REEP2, ETF1, ENSG00000289155, HSPA9, ENSG00000280987, SNHG4, PAIP2, ENSG00000286403, PURA,
LOC124900193, CD14, HARS2, HARS1, PCDHA3, AC005609.5, PCDHA11, PCDHGA1, RN7SL68P, PCDHGC5, RNF14, ENSG00000254099, ENSG00000279130, ENSG00000249881, SH3RF2, GRXCR2, LARS1, TCERG1, SPINK14, SPINK13, ADRB2, GRPEL2, ENSG00000285736, ENSG00000251583, PDGFRB,
RPS14, SYNPO, SMIM3, AC011374.1, MRPL22, HAVCR2, SOX30, C5orf52, RNU6-260P, RNF145, AC134043.2, AC008703.1, C1QTNF2, ATP10B, AC011363.1, GABRB2, HMMR, NUDCD2, LOC102546299, RPS15P6, ENSG00000253978, SPDL1, NPM1, MIR3912, FBXW11,
ENSG00000288799, LOC105377727, AC110011.1, ERGIC1, RPL26L1, RPL26L1-AS1, RNA5SP200, LINC01485, ENSG00000249031, CEP192P1, AC139493.2, HK3, UIMC1, ZNF346, NSD1, LMAN2, DOK3, DDX41, FAM193B, ENSG00000272459, ENSG00000271681, ZNF354A, ZFP2, ENSG00000253480, OR2AI1P,
TRIM7, ENSG00000250900, ENSG00000233937, LINC01622, SERPINB6, NQO2, NQO2-AS1, TGILR, PRP4K, AL138831.1, AL162718.3, FARS2-AS2, NRN1, RIOK1, CAGE1, SNRNP48, EEF1E1, LOC105374910, ENSG00000265818, ENSG00000285216, TFAP2A-AS2, GCNT2P1, MAK, SYCP2L, NEDD9,
HIVEP1, ENSG00000206702, ENSG00000145979, ENSG00000289257, NOL7, ENSG00000261071, JARID2, JARID2-AS1, MYLIP, RNU6-1114P, NUP153, ENSG00000272269, ENSG00000289981, LINC00581, SOX4, LOC105374971, RNU6-391P, GMNN, CMAHP, H2BC2P, H2AC2P, SLC17A2, ENSG00000224447, H1-1, H4C1,
H1-2, HFE, H4C3, H4C4, H2AC7, H2BC7, ENSG00000282988, H2BC9, H3C7, BTN2A2, ENSG00000290055, H2BC12, H2AC12, ZNF204P, ZNF184, AL021918.5, LINC01012, GPR89P, H3C10, H4C11, OR2B6, AL358933.1, ZSCAN16-AS1, ZKSCAN4, LINC01623,
HCG15, AL662791.1, OR2P1P, TRIM26, PPP1R18, RN7SL353P, MUC22, ENSG00000222895, HCG27, AL662844.4, ENSG00000228432, HLA-B, AL671883.3, MICB, NEU1, SKIC2, NELFE, PRRT1, PPT2, PPT2-EGFL8, LOC100507547, ENSG00000285085, RNU1-61P, HLA-DRB6, HLA-DQB1,
BRD2, AL645941.1, RPL32P1, HLA-DPA1, RGL2, ENSG00000289100, ZBTB22, DAXX, KIFC1, ITPR3, LEMD2, HMGA1, SMIM29, SMIM29-AS1, NUDT3, ILRUN, ILRUN-AS1, SNRPC, TAF11, ENSG00000187762, MIR5690, ARMC12, ENSG00000232909, MAPK13, SRSF3,
C6orf89, CMTR1, BTBD9, SAYSD1, TREML4, NCR2, LINC01276, FOXP4, ENSG00000124593, FRS3, PRICKLE4, AL160163.1, USP49, MRPS10, ATP6V0CP3, RPL7L1, PEX39, PTCRA, CNPY3, ENSG00000287825, KLHDC3, MEA1, RRP36, MRPL2, KLC4,
ENSG00000245261, ENSG00000219222, ABCC10, MAD2L1BP, LOC124901321, ENSG00000231881, SLC35B2, AARS2, CRISP1, MCM3, HMGCLL1, RAB23, PRIM2, ENSG00000220030, ENSG00000287679, LINC02549, ENSG00000237643, AL096709.1, RIMS1, KHDC1, KHDC1-AS1, ENSG00000243501, ENSG00000239626, MTO1, CD109,
CD109-AS1, AL356277.2, TMEM30A-DT, PHIP, AL356776.2, TTK, AL359715.1, TENT5A, TPBG, PGM3, RWDD2A, CYB5R4, LINC02535, NT5E, PKMP3, SNHG5, ZNF292, LOC124901355, ENSG00000213204, CFAP206, SLC35A1, CNR1, UBE2J1, LYRM2, MDN1,
ENSG00000289988, MAP3K7, AL138731.1, MANEA, MANEA-DT, KLHL32, PNISR, ENSG00000228506, HACE1, ENSG00000271099, LINC02532, PDSS2, SCML4, SNX3, ENSG00000286562, AL390208.1, CEP57L1, RNY3P11, SLC60A2, SLC60A2-DT, FYN, TUBE1, FAM229B, LAMA4, KRT18P65,
HDAC2, ENSG00000228624, NT5DC1, LOC124901385, TRAPPC3L, CALHM5, CALHM4, RNU6-253P, NUS1, ENSG00000289372, LOC107986524, CEP85L, HSF2, HEY2, HEY2-AS1, HINT3, TRMT11, CENPW, RNF146, LOC100421513, TMEM200A, EPB41L2, ENSG00000200895, ENSG00000219532, TAAR9,
TAAR4P, VNN1, SLC18B1, AL445190.1, ENSG00000236703, LOC124901407, MAP3K5, PEX7, ABRACL, TXLNB, ENSG00000234147, PARLP2, PEX3, ADAT2, RNA5SP221, ENSG00000276680, TAB2, PPIL4, GINM1, PCMT1, LRP11-AS1, RAET1E, ENSG00000285991, ULBP1, ENSG00000218996,
ENSG00000219747, HSPA8P15, DCPH1, RMND1, AL078582.2, ENSG00000218792, LINC02840, ENSG00000217372, FBXO5, AL080276.2, MTRF1L, IPCEF1, MIR1273C, AL596202.1, TFB1M, ENSG00000218596, SYNJ2, LOC124901449, ENSG00000226032, ENSG00000276960, RPS6KA2, FRMD1, LOC107986550, AL136129.1, ENSG00000226445,
THBS2, PHF10, SUN1, MICALL2, ENSG00000225981, TMEM184A, CARD11, SDK1, AC092428.1, ENSG00000188365, AC093620.1, AC006483.2, USP42, DAGLB, LOC107986763, AC006042.1, NXPH1, RPL9P19, ENSG00000278446, COXFA4, AC007029.1, TMEM106B, AC011287.1, DGKB, AC073333.1,
AC006482.1, ITGB8, SNORD93, ENSG00000230658, MALSU1, IGF2BP3, ENSG00000289109, TRA2A, CYCS, ENSG00000286507, TAX1BP1, TAX1BP1-AS1, JAZF1, CREB5, SCRN1, MTURN, NOD1, GARS1, INMT, INMT-MINDY4, FKBP9, NT5C3A, NCAPD2P1, RN7SL132P, ANLN,
MATCAP2, NME8, TRGV7, AC004837.2, ENSG00000226220, MPLKIP, SUGCT, INHBA, ENSG00000289403, ENSG00000290065, LOC124901619, STK17A, COA1, DBNL, ENSG00000288746, AEBP1, YKT6, NUDCD3, H2AZ2, MIR4657, SNHG15, CCM2, ENSG00000224547, TNS3, AC009468.2,
SEC61G-DT, ENSG00000218586, ENSG00000280890, ENSG00000230564, AC099681.2, MRPS17, CCT6A, PSPH, CHCHD2, ENSG00000213650, MTCO1P8, ZNF138, ENSG00000282381, CRCP, ENSG00000290090, RNU6-313P, LINC00174, LINC03011, RABGEF1P1, RABGEF1, AC027644.3, TMEM248, LOC105375344, CALN1, BCL7B,
VPS37D, ELN-AS1, LIMK1, GTF2I, RCC1L, FGL2, RSBN1L, ENSG00000232756, ENSG00000281008, MAGI2-AS2, ENSG00000222024, AC003988.1, ENSG00000213530, ABCB4, ADAM22, CDK14, NIPA2P1, AC000065.2, SAMD9L, VPS50, GNGT1, ENSG00000278388, COL1A2-AS1, COL1A2, RPS3AP25,
ENSG00000277124, ASNS, LMTK2, TECPR1, CYP3A5, AZGP1, ZSCAN21, TSC22D4, MOSPD3, POP7, ENSG00000278586, PRKRIP1, PMPCB, ENSG00000288914, ENSG00000289360, DCAF13P1, NAMPT, NAMPT-AS1, ENSG00000290116, CTB-30L5.1, LINC02577, HBP1, BCAP29, AC004839.2, SLC26A4,
PNPLA8, LOC105375448, EIF3IP1, ENSG00000226965, DOCK4, ZNF277, LOC128031837, ENSG00000288640, GPR85, SMIM30, ENSG00000289630, FOXP2, ENSG00000243243, MET, ENSG00000235945, ENSG00000004866, ST7-OT4, ST7-AS1, ENSG00000273571, ENSG00000273596, ENSG00000288635, CPED1, RNA5SP241, RNU6-102P, POT1,
MIR592, AC000123.1, ENSG00000279265, LRRC4, HILPDA, HILPDA-AS1, ENSG00000273184, METTL2B, AC018638.7, CALU, ATP6V1F, FLNC-AS1, TNPO3, TPI1P2, ENSG00000242162, TMEM209, SSMEM1, MIR335, TSGA13, MKLN1-AS, CHCHD3, RNU6-92P, CALD1, AGBL3, TMEM140,
STMP1, SLC13A4, TRIM24, RNU6-1272P, ZC3HAV1, IFT56, UBN2, ENSG00000270512, SLC37A3, DENND2A, BRAF, SSBP1, WEE2-AS1, MTCO1P55, TRBV14, CASP2, ENSG00000231840, RN7SL481P, LOC105375556, ENSG00000286171, AC073140.2, ZNF786, ZNF398, ZNF425, ZNF282,
LOC155060, REPIN1, KCNH2, AGAP3, ABCF2, ABCF2-H2BK1, ENSG00000290095, ENSG00000217825, INSIG1, INSIG1-DT, RBM33, RBM33-DT, AC009403.2, ENSG00000222589, ENSG00000248538, AC104964.3, RP1L1, CTSB, LONRF1, RNU6-842P, ENSG00000253257, ENSG00000289145, FGL1, LOC100128993, CSGALNACT1-AS1,
RPL30P9, DMTN, NUDT18, RHOBTB2, TNFRSF10A, TNFRSF10A-DT, CHMP7, R3HCC1, ENTPD4, ENSG00000253390, LOC105379327, AF106564.1, MIR6876, KCTD9, SCARA5, RNU6-178P, AC025871.3, EXTL3, KIF13B, LOC107986935, AC131254.2, DCTN6, DCTN6-DT, RBPMS, RBPMS-AS1,
UBXN8, POFUT3, MAK16, UNC5D, LINC01605, AC124067.2, AC137579.1, ERLIN2, LOC102723701, EIF4EBP1, ASH2L, PLEKHA2, ADAM9, TM2D2, RPL7AP80, ENSG00000271938, ENSG00000289603, AP3M2, AC103724.3, IKBKB, IKBKB-DT, ENSG00000254131, CHRNA6, ASNSP4, ENSG00000289275,
ENSG00000279881, ENSG00000253688, ENSG00000233858, ENSG00000289095, ENSG00000253924, RB1CC1, ENSG00000288818, LINC02984, ATP6V1H, RNU6ATAC32P, TGS1, TMEM68, ENSG00000287301, NSMAF, AC068389.3, AC068389.1, ENSG00000254120, ARMC1, MTFR1, VCPIP1, C8orf44-SGK3, CSPP1, RPS15AP25, MSC-AS1, LY96,
RNU6-1300P, LOC105375903, GDAP1, AC103952.1, RNU6-1220P, MRPS28, LOC105375924, ENSG00000240427, ENSG00000251521, IMPA1, RBIS, RMDN1, DECR1, SLC26A7, AC010834.1, PDP1, ENSG00000275386, VIRMA, VIRMA-DT, MIR3150BHG, MIR3150A, MIR3150B, LAPTM4B, RPS23P1, VPS13B,
VPS13B-DT, POLR2K, SNX31, LOC105375671, SLEAR, RRM2B, ENSG00000246263, AZIN1, CTHRC1, ENSG00000253477, ENSG00000285982, DCSTAMP, ENSG00000253997, OXR1, ANGPT1, EIF3E, ENSG00000227514, AC105177.1, EIF3H, RN7SL228P, HAS2-AS1, TBC1D31, HMGB1P19, AC068228.3, SACK1A,
RN7SKP155, NDUFB9, TATDN1, ZNF572, NSMCE2, WASHC5, TRIB1, CCAT2, CASC8, AC104370.1, CASC11, MYC, MIR1207, CYRIB, SNORA72, TMEM71, NDRG1, ZFAT, ENSG00000279518, AC083843.2, ENSG00000289405, FAM135B, DENND3-AS1, ENSG00000254197, JRK,
LY6K, THEM6, LNCOC1, RHPN1, AC067930.3, GSDMD, LOC100310756, PUF60, ENSG00000287222, ENSG00000204791, EXOSC4, AC109322.1, ENSG00000290230, MROH1, HSF1, BOP1, DGAT1, ADCK5, AL158832.1, SMARCA2, VLDLR, VLDLR-AS1, ENSG00000232104, ENSG00000288963, AL137071.1,
MTCO1P11, PDCD1LG2, ENSG00000223621, BRD10, MIR4665, RANBP6, GLDC, LINC02851, KDM4C, AL161443.1, PTPRD, PTPRD-DT, ZDHHC21, TTC39B, ENSG00000231376, BNC2, ENSG00000233551, HAUS6, DENND4C, AL391834.2, ENSG00000231909, FOCAD-AS1, HACD4, KLHL9, TUBB8P1,
ENSG00000277653, LINC03106, NDUFB6, APTX, BAG1, UBAP2, RN7SKP114, ENSG00000288949, KIF24, DCTN3, DNAJB5, DNAJB5-DT, ENSG00000279489, AL355377.4, FANCG, STOML2, ATOSB, ENSG00000287287, ENSG00000235619, LOC101926948, CREB3, MIR6853, ENSG00000290538, TRMT10B, DCAF10,
PABIR1, RNU6-820P, AL451127.1, PSAT1, ENSG00000186940, RPS20P25, TLE1, TLE1-DT, RNA5SP287, FRMD3-AS1, ENSG00000235819, LINC02843, SEMA4D, GADD45G, NFIL3, IARS1, BICD2, FGD3, AL390760.1, ZNF169, PCAT7, AOPEP, AL157936.1, ENSG00000158169, AL161729.2,
PRXL2C, ZNF510, ZNF782, TBC1D2, ERP44, INVS, FKTN, ENSG00000213558, CTNNAL1, ENSG00000232896, ENSG00000259953, RN7SL57P, HSDL2, KIAA1958, ENSG00000230185, INIP, SNX30, RNF183, WDR31, ENSG00000227482, DELEC1, PAPPA, TLR4, ENSG00000285082, FBXW2,
B3GALT9, PSMD5, LOC102723324, DAB2IP, MRRF, OR1L4, RC3H2, ZBTB26, AL162724.1, LOC613206, NEK6, MIR181A2HG, GOLGA1, PPP6C, RABEPK, HSPA5, HSPA5-DT, GAPVD1, RNU6-1020P, ZBTB43, NIBAN2, SH2D3C, DPM2, SLC25A25, ENSG00000234771,
GOLGA2, SWI5, SLC27A4, SET, ENSG00000234705, ZER1, MIGA2, ENSG00000179082, NTMT1, PRRX2-AS1, ENSG00000288956, GPR107, ENSG00000289226, ENSG00000289933, FUBP3, ENSG00000236658, FIBCD1, FAM78A, MED27, GTF3C5, LOC105376306, RALGDS, MED22, ENSG00000232355, DKFZP434A062,
CARD9, ENSG00000289701, C9orf163, DIPK1B, SNORA17B, AJM1, NPDC1, ARRDC1, ENSG00000283411, EHMT1, ARRDC1-AS1, MT-ND4, MT-TR, MT-TH, MT-TS2, MT-ND4L, MT-ND6, MT-CYB, MT-TE, ENSG00000223511, CD99, BX842570.1, NOLC1P1, SHROOM2, GOT2P7,
OFD1, GEMIN8, RBBP7, ENSG00000214322, SCML1, CDKL5, RPS6KA3, LOC124905258, SAT1, SAT1-DT, LOC127933115, GK, ENSG00000289570, ENSG00000235685, CXorf38, MED14, ENSG00000234636, USP9X, RNU6-1321P, ENSG00000287223, DUSP21, KDM6A, ENSG00000270499, USP11, FTSJ1,
ENSG00000220125, AC231533.1, SYP, AL158055.1, AC233976.1, NUDT11, TSPYL2, ENSG00000235416, HUWE1, UBQLN2, NBDY, LINC01278, MSN, ENSG00000237294, EDA2R, AR, OPHN1, DGAT2L6, IL2RG, ENSG00000285171, MED12, OGT, NAP1L2, ENSG00000223650, ENSG00000215105,
CHM, DIAPH2, SRPX2, CSTF2, CENPI, BTK, GPRASP3, TCEAL8, ENSG00000238049, MORF4L2, ENSG00000231154, RNF128, CLDN2, PRPS1, PSMD10, ATG4A, MIR3978, MIR1298, ASS1P5, MIR1277, RN7SL118P, UBE2A, FERP1, TEX13D, TEX13C,
ENSG00000280275, SLC25A14, ENOX2, OR5AW1P, FIRRE, RAP2C, RAP2C-AS1, GPC3, SMIM10, ZNF449, ZNF75D, INTS6L, INTS6L-AS1, CD40LG, RNU6-972P, MTND1P33, AFF2, IDS, ENSG00000176289, AC244197.2, TMEM185A, MTM1, ABCD1, RENBP, DNASE1L1,
RN7SL697P, DKC1, SMIM9, CLIC2, SPRY3, TBL1Y, PRKY, TRIM60P1Y, ENSG00000229745, ENSG00000286009, UTY, AC010723.1, ENSG00000249606, AC009494.2

Transcription factor: MAFK (MAF bZIP transcription factor K)
